Organism: Rattus norvegicus
Source: Rat Genome Database, Mammalian Phenotype annotations

Genes whose perturbation gives this phenotype (1):
- Myh7b (myosin heavy chain 7B): PMID:32207065

Phenotype: increased myocardial fiber size
increased size of the terminally differentiated, non-proliferative, cardiac muscle fibers, the multinucleated muscle cells of the heart
Identifier: MP:0004564
Synonyms: cardiomyocyte hypertrophy; enlarged adult cardiomyocyte; enlarged myocardial fiber; enlarged myocardial fibre; increased adult cardiomyocyte size; increased myocardial fibre size
Parent terms: is a abnormal myocardial fiber size
